microRNA set: Acute Heart Failure
Species: Homo sapiens
Database: miEAA, HMDD precursor

microRNAs (2):
hsa-mir-27a hsa-mir-126
